# inositol hexakisphosphate 1-kinase activity

Organism: Dictyostelium discoideum
Source: Gene Ontology annotations
Aspect: molecular function
Evidence codes: IEA electronic annotation

Catalysis of the reaction: 1D-myo-inositol hexakisphosphate + ATP = 1-diphospho-1D-myo-inositol 2,3,4,5,6-pentakisphosphate + ADP.

Genes annotated directly (1):
- DDB_G0284617 (hypothetical protein): enables, IEA

Identifier: GO:0052723
Parent terms: is a inositol hexakisphosphate kinase activity
